Organism: Homo sapiens
Source: DisGeNET, all sources
Class: Finding

Score 0.1 to 0.3 (25):
ACTA1, BIN1, CASQ1, DNM2, HNRNPA2B1, MYF6, MYH7, RYR1, STIM1, TPM2, TPM3, TTN, TRIP4, SPEG, MICU1, POMT1, POPDC1, TRIM32, SYNE1, TNPO3, SELENON, SIL1, MTMR14, ORAI1, CCDC78

Disease: Centrally nucleated skeletal muscle fibers
UMLS: C1842170
